GO term: fatty acid metabolic process
Species: Escherichia coli K-12
Database: Gene Ontology annotations
Description: The chemical reactions and pathways involving fatty acids, aliphatic monocarboxylic acids liberated from naturally occurring fats and oils by hydrolysis.
Identifier: GO:0006631
Synonyms: fatty acid metabolism
Parent terms: is a lipid metabolic process; is a monocarboxylic acid metabolic process
Child terms with annotated genes: long-chain fatty acid metabolic process (4); fatty acid biosynthetic process (24); fatty acid catabolic process (29); lipoate metabolic process (2); fatty acid oxidation (21); unsaturated fatty acid metabolic process (2); short-chain fatty acid metabolic process (10)
Aspect: biological process
Evidence codes: IBA biological aspect of ancestor; IEA electronic annotation; IGI genetic interaction; IMP mutant phenotype

Genes annotated directly (4):
- fadD (long-chain-fatty-acid--CoA ligase): acts upstream of or within, IMP PMID:1649829 | involved in, IBA
- aas (fused 2-acylglycerophospho-ethanolamine acyltransferase/acyl-acyl carrier protein synthetase): acts upstream of or within, IGI with fadD PMID:1649829 | involved in, IEA
- fabH (3-oxoacyl-): involved in, IMP PMID:1551888; IEA
- plsB (glycerol-3-phosphate 1-O-acyltransferase): acts upstream of or within, IMP PMID:3542964 | involved in, IBA

Genes annotated directly: involved in, IEA (6):
- fabR (DNA-binding transcriptional repressor FabR)
- fadA (3-ketoacyl-CoA thiolase)
- fadB (multifunctional enoyl-CoA hydratase, 3-hydroxyacyl-CoA epimerase, Delta(3)-cis- Delta(2)-trans-enoyl-CoA isomerase, L-3-hydroxyacyl-CoA dehydrogenase)
- fadI (3-ketoacyl-CoA thiolase FadI)
- fadJ (multifunctional 3-hydroxyacyl-CoA dehydrogenase/3-hydroxyacyl-CoA epimerase/enoyl-CoA hydratase FadJ)
- paaH (3-hydroxyadipyl-CoA dehydrogenase)

Further genes annotated to more specific terms (48):
- accA (acetyl-CoA carboxyltransferase subunit alpha)
- accB (biotin carboxyl carrier protein)
- accC (biotin carboxylase)
- accD (acetyl-CoA carboxyltransferase subunit beta)
- ackA (acetate kinase)
- acnB (AcnB)
- acpH (acyl carrier protein phosphodiesterase)
- acpP (acyl carrier protein)
- acpS (holo-)
- acpT (holo-)
- atoA (acetyl-CoA:acetoacetyl-CoA transferase subunit beta)
- atoD (acetyl-CoA:acetoacetyl-CoA transferase subunit alpha)
- caiA (crotonobetainyl-CoA reductase)
- caiD (crotonobetainyl-CoA hydratase)
- cfa (cyclopropane fatty acyl phospholipid synthase)
- fabA (beta-hydroxyacyl-acyl carrier protein dehydratase/isomerase)
- fabB (3-oxoacyl-)
- fabD
- fabF (3-oxoacyl-)
- fabG (3-oxoacyl-)
- fabI (enoyl-)
- fabZ (3-hydroxy-acyl-)
- fadE (acyl-CoA dehydrogenase)
- fadH (2,4-dienoyl-CoA reductase)
- fadK (medium-chain-fatty-acid--CoA ligase)
- fadM (long-chain acyl-CoA thioesterase FadM)
- fixB (putative electron transfer flavoprotein FixB)
- gnsB (protein GnsB)
- lipA (lipoyl synthase)
- lipB (lipoyl(octanoyl) transferase)
- MadA
- oxc (oxalyl-CoA decarboxylase)
- paaF (putative 2,3-dehydroadipyl-CoA hydratase)
- paaG (putative ring 1,2-epoxyphenylacetyl-CoA isomerase (oxepin-CoA forming))
- paaJ (beta-ketoadipyl-CoA thiolase)
- plsX (putative phosphate acyltransferase)
- prpB (2-methylisocitrate lyase)
- prpC (2-methylcitrate synthase)
- prpD (2-methylcitrate dehydratase)
- prpE (propionyl-CoA synthetase)
- prpR (DNA-binding transcriptional dual regulator PrpR)
- scpB (methylmalonyl-CoA decarboxylase)
- tesB (acyl-CoA thioesterase II)
- yciA (acyl-CoA thioesterase YciA)
- ydiF (putative acetate-CoA transferase YdiF)
- ydiO (putative acyl-CoA dehydrogenase YdiO)
- ydiR (putative electron transfer flavoprotein subunit YdiR)
- ygcQ (putative flavoprotein)
